Organism: Homo sapiens
Source: Enrichr library Orphanet Augmented 2021
Set type: genes associated with a disease
Resource: http://www.orphadata.org/

Genes (101):
- TREML4 (triggering receptor expressed on myeloid cells like 4)
- AQP9 (aquaporin 9)
- FCER1G (Fc epsilon receptor Ig)
- CLEC5A (C-type lectin domain containing 5A)
- PSAP (prosaposin)
- RNF13 (ring finger protein 13)
- CLEC12A (C-type lectin domain family 12 member A)
- TNFAIP6 (TNF alpha induced protein 6)
- PLEKHO2 (pleckstrin homology domain containing O2)
- FGR (FGR proto-oncogene, Src family tyrosine kinase)
- LIPN (lipase family member N)
- ADGRE3 (adhesion G protein-coupled receptor E3)
- SIRPD (signal regulatory protein delta)
- C1orf162 (chromosome 1 open reading frame 162)
- RNASE6 (ribonuclease A family member 6)
- GLT1D1 (glycosyltransferase 1 domain containing 1)
- ADORA3 (adenosine A3 receptor)
- PSEN1 (presenilin 1)
- AC018755
- MPP1 (MAGUK p55 scaffold protein 1)
- FCGR1A (Fc gamma receptor Ia)
- ATP6V0D1 (ATPase H+ transporting V0 subunit d1)
- CD300C (CD300c molecule)
- TYROBP (transmembrane immune signaling adaptor TYROBP)
- FBXL5 (F-box and leucine rich repeat protein 5)
- RNF175 (ring finger protein 175)
- MNDA (myeloid cell nuclear differentiation antigen)
- RNASE2 (ribonuclease A family member 2)
- CD300LB (CD300 molecule like family member b)
- HCK (HCK proto-oncogene, Src family tyrosine kinase)
- FPR2 (formyl peptide receptor 2)
- CLEC7A (C-type lectin domain containing 7A)
- CLEC4A (C-type lectin domain family 4 member A)
- OLIG1 (oligodendrocyte transcription factor 1)
- NLRC4 (NLR family CARD domain containing 4)
- SLC31A2 (solute carrier family 31 member 2)
- FCGR3A (Fc gamma receptor IIIa)
- LILRB2 (leukocyte immunoglobulin like receptor B2)
- CLEC12B (C-type lectin domain family 12 member B)
- ATP6V1B2 (ATPase H+ transporting V1 subunit B2)
- TFEC (transcription factor EC)
- IGSF6 (immunoglobulin superfamily member 6)
- LILRA2 (leukocyte immunoglobulin like receptor A2)
- SIRPA (signal regulatory protein alpha)
- TREM1 (triggering receptor expressed on myeloid cells 1)
- TIPE2 (TNF alpha induced protein 8 like 2)
- CLEC4D (C-type lectin domain family 4 member D)
- PLXNC1 (plexin C1)
- CEACAM4 (CEA cell adhesion molecule 4)
- SIRPB1 (signal regulatory protein beta 1)
- S100A12 (S100 calcium binding protein A12)
- FPR1 (formyl peptide receptor 1)
- LY86 (lymphocyte antigen 86)
- SIRPB2 (signal regulatory protein beta 2)
- NAGK (N-acetylglucosamine kinase)
- C3AR1 (complement C3a receptor 1)
- CYRIA (CYFIP related Rac1 interactor A)
- P2RY13 (purinergic receptor P2Y13)
- SDCBP (syndecan binding protein)
- GPR84 (G protein-coupled receptor 84)
- SIGLEC7 (sialic acid binding Ig like lectin 7)
- MXD1 (MAX dimerization protein 1)
- RASSF2 (Ras association domain family member 2)
- TM6SF1 (transmembrane 6 superfamily member 1)
- LILRA1 (leukocyte immunoglobulin like receptor A1)
- RPL7AP64 (ribosomal protein L7a pseudogene 64)
- CLEC6A (C-type lectin domain containing 6A)
- TLR2 (toll like receptor 2)
- MS4A14 (membrane spanning 4-domains A14)
- FCGR3B (Fc gamma receptor IIIb)
- LILRA6 (leukocyte immunoglobulin like receptor A6)
- OSCAR (osteoclast associated Ig-like receptor)
- TLR8 (toll like receptor 8)
- ASAH1 (N-acylsphingosine amidohydrolase 1)
- MCEMP1 (mast cell expressed membrane protein 1)
- LRRC25 (leucine rich repeat containing 25)
- SIGLEC14 (sialic acid binding Ig like lectin 14)
- HK3 (hexokinase 3)
- SMAP2 (small ArfGAP2)
- C9orf72 (C9orf72-SMCR8 complex subunit)
- OR52K3P (olfactory receptor family 52 subfamily K member 3 pseudogene)
- HRH2 (histamine receptor H2)
- ITGAX (integrin subunit alpha X)
- NPL (N-acetylneuraminate pyruvate lyase)
- SIGLEC9 (sialic acid binding Ig like lectin 9)
- ACSL1 (acyl-CoA synthetase long chain family member 1)
- CLEC4E (C-type lectin domain family 4 member E)
- LILRA3 (leukocyte immunoglobulin like receptor A3)
- RCBTB2 (RCC1 and BTB domain containing protein 2)
- GPR141 (G protein-coupled receptor 141)
- LILRB3 (leukocyte immunoglobulin like receptor B3)
- FKBP15 (FKBP prolyl isomerase family member 15)
- CD300LF (CD300 molecule like family member f)
- NFAM1 (NFAT activating protein with ITAM motif 1)
- CCR1 (C-C motif chemokine receptor 1)
- SIGLEC5 (sialic acid binding Ig like lectin 5)
- FCGR1BP (Fc gamma receptor Ib, pseudogene)
- FOLR3 (folate receptor gamma)
- CSF3R (colony stimulating factor 3 receptor)
- PILRA (paired immunoglobin like type 2 receptor alpha)
- FCGR1CP (Fc gamma receptor Ic, pseudogene)

Gene set: Autosomal dominant deafness-onychodystrophy syndrome ORPHA:79499
